Organism: Candida albicans SC5314
Source: Gene Ontology annotations
Aspect: molecular function
Evidence codes: IBA biological aspect of ancestor; IDA direct assay; IEA electronic annotation

Genes annotated directly (4):
- CAALFM_C107050CA: enables, IBA
- CAALFM_CR00060CA (uncharacterized protein): enables, IBA
- DNA2: enables, IBA
- PIF1: enables, IDA PMID:34166917; IEA; IBA

GO term: 5'-3' DNA helicase activity
Unwinding a DNA helix in the 5' to 3' direction, driven by ATP hydrolysis.
Identifier: GO:0043139
Synonyms: 5' to 3' DNA helicase activity; ATP-dependent 5' to 3' DNA helicase activity; ATP-dependent 5'-3' DNA helicase activity
Parent terms: is a DNA helicase activity
